# clozapine CTD 00005693

Organism: Homo sapiens
Source: Enrichr library DSigDB
Set type: genes related to a drug: targets, kinase assay hits, perturbation signatures and literature links
Resource: http://tanlab.ucdenver.edu/DSigDB/DSigDBv1.0/

Genes (125):
ABCB1, ABCB11, ABCG1, ABCG2, ABLIM2, ACAT2, ADIPOQ, AGT, AKT1, ALPP, AP1S1, AR, ASAH1, ASNS, BAX, BIK, CASP3, CASP7, CBX1, CCL1, CHRM1, CHRM4, CHRM5, CLOCK, COMT,
CRH, CRP, CSF3, CXCL1, CXCL5, CYP1A2, CYP2C19, CYP2C9, CYP2D6, CYP3A4, DEPP1, DHCR7, DISC1, DRD1, DRD2, DRD3, DRD4, DTNBP1, FABP1, FASLG, FASN, FCGR3B, FDPS, FGFBP2, FNDC4,
GAD1, GDPD3, GNB3, GSK3B, GSTA1, GSTM1, GSTP1, HMGCR, HMGCS1, HMOX1, HPN, HRH1, HTR1A, HTR1B, HTR1D, HTR1E, HTR1F, HTR2A, HTR2B, HTR2C, HTR3A, HTR5A, HTR6, HTR7, IFNG,
IGF1, IL2RA, IL5, INHBE, INS, KCNH2, KMT2A, LDLR, LEAP2, LEP, LSS, MAPT, MBP, MC1R, MMP10, MMP7, MTHFR, NFE2L2, NQO2, NR0B2, NR1I2, NR3C1, NRG1, NUPR1, OVGP1,
OXT, POLI, PPARG, PRL, PROC, RGS4, SC5D, SCD, SERPINA3, SLC22A2, SLC2A3, SLC6A3, SLC6A4, SNAP25, SPP1, SREBF1, SREBF2, TAGLN, TDP1, TNF, TNFSF15, TP53, UGT1A1, UGT1A4, WIPI1
